PET112 (Saccharomyces cerevisiae): relations recorded in curated interaction databases

PET112 interacts with CCR4 (BioGRID) [PMID 29158339]; SSA1 (IntAct) [PMID 19536198]; SSA2 (IntAct) [PMID 19536198].